Organism: Macaca mulatta
Source: Gene Ontology annotations
Aspect: biological process
Evidence codes: IBA biological aspect of ancestor; IEA electronic annotation

Genes annotated directly (4):
- IDE: involved in, IBA; IEA
- A0A5F7ZDX7: involved in, IBA
- A0A5F7ZSB2: involved in, IBA
- LOC106992406: involved in, IBA

GO term: insulin catabolic process
The chemical reactions and pathways resulting in the breakdown of insulin.
Identifier: GO:1901143
Synonyms: insulin breakdown; insulin catabolism; insulin degradation
Parent terms: is a protein catabolic process; is a insulin metabolic process
